Organism: Homo sapiens
Source: GeneSigDB
Tissue: Uterine
Study organism: Human
Platform: Custom cDNA Array
Source paper: PMID 12900513, Table41

Genes (18):
- ANXA1 (annexin A1)
- CAPN6 (calpain 6)
- CCN1 (cellular communication network factor 1)
- CKMT2 (creatine kinase, mitochondrial 2)
- COL4A2 (collagen type IV alpha 2 chain)
- DCT (dopachrome tautomerase)
- DCX (doublecortin)
- DUSP1 (dual specificity phosphatase 1)
- EDNRA (endothelin receptor type A)
- EGR1 (early growth response 1)
- FRY (FRY microtubule binding protein)
- GRIA2 (glutamate ionotropic receptor AMPA type subunit 2)
- IGF2 (insulin like growth factor 2)
- JUND (JunD proto-oncogene, AP-1 transcription factor subunit)
- PCP4 (Purkinje cell protein 4)
- PDE8B (phosphodiesterase 8B)
- PTPRN (protein tyrosine phosphatase receptor type N)
- TRMT6 (tRNA methyltransferase 6 non-catalytic subunit)

Signature: Uterine_Weston03_26genes
Table 4. Genes selected by GeneRaVE or Genespring as being differentially expressed between fibroid and myometrium
